Organism: Saccharomyces cerevisiae
Source: YeastEnrichr library GO Biological Process 2018
Set type: genes annotated to a Gene Ontology biological process

Genes (26):
- ARO2 (bifunctional chorismate synthase/riboflavin reductase)
- PRO1 (glutamate 5-kinase)
- ISA1 (Fe-binding Fe/S cluster assembly protein ISA1)
- HIS6 (1-(5-phosphoribosyl)-5- ((5-phosphoribosylamino)methylideneamino)imidazole-4-carboxamide isomerase HIS6)
- BIO3 (adenosylmethionine-8-amino-7-oxononanoate transaminase)
- ARO7 (chorismate mutase ARO7)
- ARO3 (3-deoxy-7-phosphoheptulonate synthase ARO3)
- ACP1 (acyl carrier protein)
- HIS7 (imidazoleglycerol-phosphate synthase)
- LIP5 (lipoate synthase)
- HIS3 (imidazoleglycerol-phosphate dehydratase HIS3)
- HIS1 (ATP phosphoribosyltransferase)
- BIO4 (dethiobiotin synthase)
- PRO3 (pyrroline-5-carboxylate reductase)
- HIS5 (histidinol-phosphate transaminase)
- THI4 (thiamine thiazole synthase)
- YHR033W (putative glutamate 5-kinase)
- BIO2 (biotin synthase)
- PRO2 (glutamate-5-semialdehyde dehydrogenase)
- PHO2 (Pho2p)
- HIS4 (trifunctional histidinol dehydrogenase/phosphoribosyl-AMP cyclohydrolase/phosphoribosyl-ATP diphosphatase)
- BIO5 (Bio5p)
- ARO4 (3-deoxy-7-phosphoheptulonate synthase ARO4)
- HIS2 (histidinol-phosphatase)
- BNA3 (kynurenine--oxoglutarate transaminase)
- ISA2 (Isa2p)

Gene set: organic cyclic compound biosynthetic process (GO:1901362)
